Organism: Mus musculus
Source: miEAA, miRWalk Pathways mature

microRNAs (17):
mmu-miR-124-3p, mmu-miR-149-5p, mmu-miR-15a-5p, mmu-miR-17-5p, mmu-miR-181a-5p, mmu-miR-223-3p, mmu-miR-24-3p, mmu-miR-26a-5p, mmu-miR-27a-3p, mmu-miR-297a-5p, mmu-miR-340-5p, mmu-miR-362-5p, mmu-miR-467b-5p, mmu-miR-541-5p, mmu-miR-758-3p, mmu-miR-7b-5p, mmu-miR-9-5p

microRNA set: mmu03320 PPAR signaling pathway
